Organism: Escherichia coli K-12
Source: Gene Ontology annotations
Aspect: cellular component
Evidence codes: IDA direct assay; IPI physical interaction

Genes annotated directly (6):
- phnG (carbon-phosphorus lyase core complex subunit PhnG): part of, IPI PMID:21705661; IDA PMID:22089136
- phnI (carbon-phosphorus lyase core complex subunit PhnI): part of, IPI PMID:21705661; IDA PMID:22089136
- phnL (carbon-phosphorus lyase ATP-binding protein PhnL): part of, IPI PMID:21705661; IDA PMID:22089136
- phnH (carbon-phosphorus lyase core complex subunit PhnH): part of, IPI PMID:21705661; IDA PMID:22089136
- phnK (carbon-phosphorus lyase ATP-binding protein PhnK): part of, IPI PMID:21705661
- phnJ (carbon-phosphorus lyase core complex subunit PhnJ): part of, IPI PMID:21705661

GO term: alpha-D-ribose 1-methylphosphonate 5-triphosphate synthase complex
A catalytic protein complex that is capable of alpha-D-ribose 1-methylphosphonate 5-triphosphate synthase activity.
Identifier: GO:0061694
Parent terms: is a transferase complex, transferring phosphorus-containing groups
